YonO-2 iModulon
Bacillus subtilis 168, iModulonDB, dataset modulome

Regulator: YonO
Category: Prophages
Overlap with the known regulon: precision 42%, recall 12%
Method: independent component analysis of an RNA expression compendium
Expression variance explained: 0.09%

Member genes:
- BSU_17715: hypothetical protein
- yozZ (BSU_18909): unknown
- yonO (BSU_21040): SP RNA polymerase [Function unknown]
- yomH (BSU_21360): unknown [Function unknown]
- yomG (BSU_21370): unknown [Function unknown]
- yomD (BSU_21400): unknown [Function unknown]
- bhlA (BSU_21420): holin-like protein [Function unknown]
- bhlB (BSU_21430): holin-like protein [Function unknown]
- BSU_25875: hypothetical protein
- yqcE (BSU_25930): unknown
- mstX (BSU_31321): MISTIC [Function unknown]
- BSU_36739: hypothetical protein
